Compound: PD229378
Species: Homo sapiens
Database: Probes & Drugs

Targets (8):
- HTT (huntingtin): biochemical pActivity 4.5
- NPSR1 (neuropeptide S receptor 1): biochemical pActivity 4.8
- MAPT (microtubule associated protein tau): biochemical pActivity 4.6
- FTL (ferritin light chain): biochemical pActivity 5.55
- HPGD (15-hydroxyprostaglandin dehydrogenase): biochemical pActivity 4.85
- POLB (DNA polymerase beta): biochemical pActivity 5.2
- ALDH1A1 (aldehyde dehydrogenase 1 family member A1): biochemical pActivity 6.1
- FFP: biochemical pActivity 4.65
